intellectual developmental disorder with abnormal behavior, microcephaly, and short stature
Homo sapiens, Alliance of Genome Resources disease annotations

An autosomal recessive intellectual developmental disorder that is characterized by abnormal behavior, microcephaly, and short stature and that has material basis in homozygous mutation in the PUS7 gene on chromosome 7q22.

Identifier: DOID:0081265
Synonyms: IDDABS; IDDBAS
Parent terms: is a autosomal recessive intellectual developmental disorder; is a microcephaly; is a Dwarfism
Evidence codes: IAGP association of genotype and phenotype; IEA electronic annotation

Associated genes (1):
- PUS7 (pseudouridine synthase 7): implicated, IAGP | implicated via orthology, IEA based on Pus7 (Dme)
